Organism: Homo sapiens
Source: Harmonizome dataset HMDB Metabolites of Enzymes
Set type: metabolite
Association: protein-metabolite associations by manual literature curation
Measurement: association by literature curation

Genes (34):
APOA4, CPT2, LIPA, PNLIPRP1, LPL, APOB, MTTP, DGAT2, LIPE, P4HB, APOA1, APOA5, MOGAT2, DGAT1, MOGAT3, APOE, PNLIPRP2, LIPF, CES1, CPT1B, CEL, CPT1A, MOGAT1, CETP, PLB1,
LIPG, MGLL, LIPC, CD36, PNPLA4, APOC3, PNPLA3, SLC27A1, PNLIP

Gene list: TG(16:0/22:5(7Z,10Z,13Z,16Z,19Z)/18:4(6Z,9Z,12Z,15Z))
Link: http://www.hmdb.ca/metabolites/HMDB44607
